SIN3A-21632747-MESC-MOUSE
Mus musculus (genes given as human orthologs), Harmonizome dataset ChEA Transcription Factor Binding Site Profiles

Study: PMID:21632747
Set type: transcription factor binding site profile
Association: gene-transcription factor binding site profile associations from low-throughput or high-throughput transcription factor functional studies
Measurement: association by data aggregation

Genes (1106):
AACS, ABCB10, ABCC10, ABCC4, ABHD6, ABHD8, ACACA, ACADVL, ACAP3, ACER2, ACOX1, ACP7, ACSS1, ADAT2, ADCK2, ADGRE5, ADGRF3, ADGRL1, ADM, AFG2A, AFMID, AGO4, AGPAT5, AGRP, AHI1,
AHNAK, AHRR, AK8, AKIP1, AKT1S1, AKTIP, ALDOA, ALG3, ALMS1, AMDHD2, AMMECR1L, ANAPC10, ANAPC2, ANGPTL4, ANKFY1, ANKHD1, ANKLE1, ANKRD35, ANKZF1, ANO8, AOPEP, AP2M1, AP3M2, AP4E1, AP4S1,
AP5Z1, APLF, APLP1, ARC, ARF5, ARHGAP42, ARHGEF1, ARHGEF10L, ARHGEF37, ARHGEF7, ARID1A, ARID5B, ARL2, ARMC3, ARMC6, ARMC7, ARMH4, ARPC1B, ARPC2, ARRDC1, ASB1, ASIC3, ASNSD1, ASTE1, ATAD2,
ATL1, ATP2B2, ATP4A, ATP5MG, ATP5PO, ATP6V1B2, ATP6V1H, ATRAID, B3GNT2, B3GNT7, B3GNT9, B9D1, BABAM2, BAD, BAX, BAZ1B, BBC3, BBOF1, BBS2, BCDIN3D, BCL2L12, BCL2L13, BEGAIN, BEST2, BHLHA9,
BHLHE23, BICDL1, BLTP3B, BSPRY, BST2, BTBD19, C11orf24, C12orf43, C16orf46, C16orf54, C16orf89, C1orf159, C2CD2L, C5orf15, C6orf120, C8orf58, C8orf82, CABP1, CACNA1A, CACNG3, CADPS, CALU, CAMTA1, CAPZB, CASP9,
CAST, CASTOR1, CATSPERG, CBARP, CBFB, CBX3, CBX8, CCDC17, CCDC18, CCDC180, CCDC34, CCDC63, CCDC91, CCIN, CCL17, CCM2, CCNE1, CCNG2, CCNO, CCPG1, CCT4, CDC42SE1, CDCA5, CDH1, CDK11B,
CDK12, CELF4, CELSR3, CEP70, CEP89, CFAP184, CFAP263, CFI, CGGBP1, CGRRF1, CHAF1B, CHD9, CHGA, CHGB, CHMP4B, CHRAC1, CIAO2A, CIAO2B, CIP2A, CIRBP, CLIP1, CLNS1A, CLPP, CLUH, CMTM3,
CMTM4, CMTR1, CNDP2, CNOT10, CNST, COG2, COG4, COL8A1, COPB2, COPS3, COPS6, COQ5, COQ6, COQ9, CORO1C, COX14, COX7A1, COX8C, COXFA4L2, CPEB4, CREBRF, CRIP2, CRIPT, CRY1, CSNK1A1,
CSNK2A1, CSNK2A2, CSPP1, CSRP1, CSRP2, CTDP1, CTDSP1, CTNNBL1, CTSL, CTU2, CTXN2, CYB5B, CYLD, CYP2S1, DAND5, DBH, DCLRE1B, DDIT3, DDIT4, DDX27, DDX39A, DDX39B, DDX55, DEF6, DENND4B,
DEPDC1B, DERL2, DFFA, DHDDS, DHX40, DHX8, DISP2, DISP3, DLGAP3, DLGAP4, DNAAF4, DNAH8, DNAI7, DNAJA2, DNAJB9, DNAL1, DOCK3, DOCK4, DOLPP1, DOT1L, DPP9, DRAXIN, DRC5, DUS2, DUSP18,
DVL2, DYNC2I2, DYNC2LI1, DYNLRB2, E2F2, E2F8, EBNA1BP2, EEF1A2, EEF2, EEF2K, EGLN2, EHD1, EHMT1, EID2, EIF3B, EIF4A3, ELF3, ELL, ELMO2, ELOVL6, ELP2, EMC7, EML2, ENAH, ENDOV,
ENO4, EP400, EPG5, EPHB4, EPOP, ETFB, ETFBKMT, ETFRF1, ETNK1, EXD1, EXOC3L1, EXOSC7, FADD, FAM110A, FAM161A, FAM171A2, FAM234B, FAM43A, FARS2, FBL, FBRS, FBRSL1, FBXL16, FBXL18, FBXO2,
FBXW9, FCGR1A, FCHO1, FEM1A, FES, FHL3, FILIP1, FIP1L1, FKBP8, FKBPL, FLJ22184, FN1, FOLR2, FOSB, FOSL1, FOXH1, FOXRED2, FRA10AC1, FRRS1, FTL, FUZ, FZD5, G2E3, G3BP2, GAB1,
GABARAP, GABARAPL2, GAD2, GAK, GAL3ST1, GAL3ST3, GALE, GALK1, GAPDH, GARIN5A, GARNL3, GBF1, GCC2, GCHFR, GCLC, GCSH, GDF15, GDPD1, GDPGP1, GET1, GET4, GGA2, GINS2, GINS3, GIPC1,
GJB5, GLO1, GLRA1, GLRX, GLT8D1, GNPNAT1, GOLGA5, GOLGA7B, GOLGA8A, GOLGB1, GOT2, GPATCH11, GPATCH4, GPBP1L1, GPN2, GPR107, GPR137C, GPR158, GSTT2, GTF2E1, GTF2E2, GTF2H1, GTF2H3, GTF3C2, GTPBP3,
HABP4, HADHB, HAGH, HAPLN4, HASPIN, HCN2, HCRT, HDDC2, HEATR3, HEBP2, HELZ, HERC1, HES3, HESX1, HEXB, HGH1, HGS, HIGD1A, HLA-A, HLTF, HMCES, HMGCL, HMOX1, HNRNPF, HOMER3,
HOOK2, HOXC13, HPS6, HROB, HSBP1, HSD11B2, HSF1, HSPA8, HSPBAP1, HYDIN, IARS1, ICAM1, ICAM5, IDH2, IER2, IER3, IFT122, IFT52, IFT88, IGLON5, IGSF21, IGSF9, IL1A, IL5, IMP3,
IMP4, IMPACT, INA, INHBE, INSIG1, INSL3, INSM2, INTS4, INTS7, IPPK, IQSEC3, IRF2BPL, IRX5, ISOC2, ISYNA1, ITM2B, ITPR1, ITSN2, IZUMO4, JAK3, JAKMIP1, JOSD2, JPH4, JTB, JUNB,
JUND, KAT2B, KCNC3, KCNIP1, KCNN1, KCNS2, KCTD5, KCTD9, KIAA0232, KIAA0825, KICS2, KIDINS220, KIF22, KIF2C, KIF3A, KIF9, KLC2, KLC4, KLF1, KLF16, KLF2, KLHL2, KLHL26, KLHL7, KMT2E,
KMT5A, KMT5B, KPNB1, LACTB, LAG3, LATS2, LDHB, LENEP, LETM2, LGALS3, LHX2, LIN28A, LIPT2, LMAN1L, LOC101928991, LOC152586, LONP2, LPCAT4, LRBA, LRP1, LRP4, LRRC25, LRRC59, LRRC61, LRRIQ1,
LRTM2, LSM1, LSM10, LSR, LSS, LTBP2, LTO1, LUC7L, LY75, LYST, LZTFL1, MAD1L1, MAFF, MAN2B2, MANBA, MAP1B, MAP2K5, MAP4K4, MAPK8IP1, MAPRE2, MARK3, MARS2, MAST3, MAU2, MBLAC2,
MC3R, MCM5, MCRIP2, MDC1, MDK, MECR, MED1, MED11, MED26, METAP1D, MFNG, MFSD11, MGA, MICU1, MICU2, MIDEAS, MIEN1, MIPEP, MIR1199, MIR1306, MIR132, MIR181C, MIR23A, MIR338, MIR582,
MIR598, MIR762, MIR9-1, MKLN1, MKRN1, MKS1, MLLT11, MMAA, MMP24, MNAT1, MND1, MNT, MOB3C, MOGAT1, MORN1, MPIG6B, MPZ, MRI1, MRM2, MRM3, MRNIP, MRPL12, MRPL45, MRPL52, MRPL55,
MRPS2, MRPS5, MSMO1, MSS51, MSTO1, MTCL3, MTF1, MTG1, MTNAP1, MVB12A, MYADML2, MYCN, MYNN, MYO18B, MYO9A, MYO9B, NAA40, NADK, NAGK, NAGPA, NANS, NARS2, NAV1, NCAM1, NCAPD2,
NDST1, NDUFA11, NDUFAF3, NDUFS5, NDUFV1, NDUFV2, NDUFV3, NEK1, NEK2, NEK4, NELFE, NEUROD1, NEUROD4, NFE2L1, NFU1, NIBAN3, NIF3L1, NKX3-2, NLRC5, NME1, NOA1, NOB1, NOL11, NOP14, NOP2,
NOS3, NOTCH2, NOTCH3, NOVA2, NPAT, NPDC1, NPEPL1, NPM3, NPPB, NPTX1, NR1D1, NR1H3, NR2F6, NR4A1, NR4A3, NRP2, NRXN2, NTSR2, NUDT13, NUDT2, NUMA1, NUP188, NUP93, NXNL1, NYNRIN,
ODF2, OGFOD2, OGG1, OLFML2A, ORC1, ORC6, OSBP, OSBPL7, OSTM1, OTUB1, OTUD3, OTUD4, OTULIN, PACSIN1, PAFAH1B3, PAK1IP1, PALLD, PARD6A, PARP3, PARP4, PATL1, PAXX, PCDHB1, PCLO, PCNX3,
PCYT1A, PDCD11, PDGFB, PDGFC, PDIA3, PDP1, PDS5B, PELI3, PEX16, PEX19, PFN2, PGAM1, PGAM2, PGGHG, PGLS, PGM2L1, PGPEP1, PHAF1, PHB2, PHF13, PHF20, PHKB, PHKG1, PHYHIPL, PI4K2A,
PIBF1, PIGG, PIGK, PIGY, PIK3AP1, PIK3IP1, PIK3R2, PIM1, PKD1L2, PKM, PKN1, PKP4, PLA2G2C, PLET1, PLXNB2, PMAIP1, PMM2, PMS2, POC1A, POC5, POFUT2, POLE3, POLR2B, POLR2F, PPA1,
PPCS, PPM1D, PPP1R13L, PPP1R15B, PPP1R16A, PPP1R21, PPP1R7, PPP2R2B, PPP2R3C, PPP4R3B, PPTC7, PPY, PRDX1, PRDX2, PRKAB2, PRKACA, PRKDC, PROCR, PRR14L, PRR3, PRRC2B, PSMB10, PSMB2, PSMC6, PTCH1,
PTDSS2, PTGES2, PTGIS, PTP4A2, PTPN11, PTPRN2, PTRH1, PURA, PWP2, QRICH1, QTRT1, RAB34, RAB39A, RAB3A, RAB3GAP1, RAB40B, RAB5A, RAB6A, RAB8A, RABAC1, RABEP2, RABL2A, RAD51, RALBP1, RALGAPB,
RAMP2, RANBP10, RBFOX3, RBL2, RBM17, RBM25, RCOR3, REEP6, RELL2, REST, REX1BD, RFC3, RFX1, RHBDL3, RHCG, RHOA, RHPN2, RIMS2, RIN1, RIOX2, RMRP, RNF111, RNF112, RNF14, RNF150,
RNF157, RNMT, RPGRIP1, RPH3A, RPL11, RPL17, RPL18, RPL27A, RPLP0, RPP40, RPS16, RPS25, RPS27, RPS6KA1, RPUSD1, RPUSD2, RPUSD4, RRAGD, RRM1, RRM2, RRN3, RRS1, RSPRY1, RTEL1, RTL8C,
RTN2, RTN4RL1, RUNDC3A, RUVBL1, S100A1, S100B, S1PR5, SACS, SAP130, SAP30, SAP30BP, SASS6, SAXO6, SCAF11, SCAI, SCD, SCD5, SCG3, SCN3B, SCRT1, SDF2L1, SDF4, SEC14L1, SEC61A1, SEC62,
SELENOS, SEMA3F, SEMA4B, SEMA5B, SENP2, SEPTIN11, SEPTIN7, SEZ6L2, SGF29, SGTA, SHFL, SIGMAR1, SIPA1L3, SKI, SLAIN2, SLC10A7, SLC16A3, SLC17A9, SLC22A12, SLC22A25, SLC25A16, SLC29A4, SLC31A1, SLC35E1, SLC37A1,
SLC38A1, SLC38A7, SLC43A2, SLC45A3, SLC5A5, SLC61A1, SLC9A5, SLTM, SMAD2, SMAD7, SMARCAL1, SMG6, SMIM5, SMIM7, SMU1, SMYD5, SNAP25, SNAP29, SNCB, SNIP1, SNORD37, SNRPG, SNX30, SOAT2, SOD2,
SOS2, SOX18, SP7, SPATA6, SPICE1, SPINDOC, SPIRE2, SPMIP8, SPOUT1, SPRED2, SPRED3, SPRY2, SPSB3, SPSB4, SPTBN4, SRD5A1, SREBF1, SRM, SRP19, SRRM4, SS18L1, SSBP4, SSH2, SSH3, STARD10,
STAT1, STAT5A, STEAP2, STK16, STMN1, STMN3, STN1, SUGP1, SULT4A1, SWSAP1, SYNJ1, SYPL2, SYT7, TAF12, TAF1B, TAF5, TAF8, TANC1, TAS1R3, TBC1D12, TBC1D13, TBC1D19, TBC1D22A, TCL1A, TCP11,
TERB1, TEX14, TEX261, TEX264, TFAM, TFEB, TFIP11, TGIF1, THAP11, THOC1, TIMM10, TIMM22, TIMM29, TIRAP, TLCD3A, TLN2, TMCC1, TMEM107, TMEM115, TMEM121, TMEM126B, TMEM145, TMEM169, TMEM170A, TMEM192,
TMEM203, TMEM208, TMEM216, TMEM245, TMEM258, TMEM38A, TMEM43, TMEM51, TMEM94, TNFRSF19, TOM1, TP53INP1, TPP1, TRADD, TRAPPC3L, TRIAP1, TRIM14, TRIM23, TRIM27, TRIM33, TRMT1, TRMT112, TRMT61A, TRPM3, TSLIG3A,
TSNAXIP1, TSPAN4, TSPYL1, TSR3, TTC21A, TTC22, TTC29, TTC3, TTC39B, TTF1, TTK, TTLL9, TUBB3, TUBB6, TUSC2, TUT1, TXNDC17, TXNIP, TXNRD2, TYRO3, UBE2N, UBE2Q1, UBE3C, UBL5, UBN2,
UCN, ULK3, UNC13A, UNC13B, UNC50, UNC5A, USB1, USE1, USF1, USHBP1, USO1, USP2, USP20, USP22, USP30, USP38, USP4, USPL1, UTP4, UTRN, VAMP3, VANGL1, VCPIP1, VGF, VKORC1,
VPREB3, VPS18, VPS33A, VPS4B, VPS52, VRK3, VSTM2L, WDFY3, WDR18, WDR48, WIZ, WNT10B, WRAP53, WWP2, XKR7, XPNPEP1, XPO5, YARS1, YDJC, YIF1A, YIPF3, YWHAZ, ZBED5, ZBTB22, ZBTB40,
ZBTB7A, ZBTB7C, ZC3H12A, ZC3H8, ZDHHC22, ZFAND2A, ZFP90, ZMYND10, ZMYND12, ZNF12, ZNF213, ZNF251, ZNF260, ZNF274, ZNF324, ZNF346, ZNF394, ZNF398, ZNF519, ZNF526, ZNF598, ZNF616, ZNF628, ZNF688, ZNF689,
ZNF706, ZNF768, ZNF780A, ZNF839, ZRSR2P1, ZZEF1
